Organism: Candida tropicalis MYA-3404
Source: Gene Ontology annotations
Aspect: biological process
Evidence codes: IEA electronic annotation

Genes annotated directly (1):
- GUA1 (GMP synthase (glutamine-hydrolyzing)): acts upstream of or within, IEA

GO term: GMP biosynthetic process
The chemical reactions and pathways resulting in the formation of GMP, guanosine monophosphate.
Identifier: GO:0006177
Synonyms: GMP anabolism; GMP biosynthesis; GMP formation; GMP synthesis
Parent terms: is a purine ribonucleotide biosynthetic process; is a purine ribonucleoside monophosphate biosynthetic process; is a GMP metabolic process
